GO term: positive regulation of branching involved in ureteric bud morphogenesis
Species: Danio rerio
Database: Gene Ontology annotations
Description: Any process that increases the rate, frequency or extent of branching involved in ureteric bud morphogenesis, the process in which the branching structure of the ureteric bud is generated and organized. The ureteric bud is an epithelial tube that grows out from the metanephric duct. The bud elongates and branches to give rise to the ureter and kidney collecting tubules.
Identifier: GO:0090190
Parent terms: is a positive regulation of multicellular organismal process; is a regulation of branching involved in ureteric bud morphogenesis; is a positive regulation of morphogenesis of an epithelium
Regulates: positively regulates branching involved in ureteric bud morphogenesis
Aspect: biological process
Evidence codes: ISS sequence or structural similarity

Genes annotated directly (2):
- gdnfa (glial cell derived neurotrophic factor a): involved in, ISS
- lhx1a (LIM homeobox 1a): involved in, ISS
